Gene set: WP_FATTY_ACID_OMEGA_OXIDATION
Species: Homo sapiens
Database: MSigDB 2026.2.Hs, WikiPathways
Description: Fatty acid omega oxidation
Exact source: WP206

Members (15):
CYP1A1, ADH1A, ADH6, ADH1B, ADH4, ALDH2, CYP3A4, CYP2A6, ADH1C, CYP2D6, CYP1A2, CYP2E1, CYP4A11, ADH7, ALDH1A1
